Organism: Homo sapiens
Source: Harmonizome dataset GO Biological Process Annotations 2025
Set type: biological process
Association: gene-biological process associations from curated gene annotations
Measurement: association by literature curation

Genes (7):
SLC22A1, SLC22A3, SLC22A4, SLC22A5, SLC25A19, SLC44A4, SLC6A20

Set: quaternary ammonium group transport
The directed movement into, out of or within a cell, or between cells, by means of some agent such as a transporter or pore of quaternary ammonium compounds, any compound that can be regarded as derived from ammonium hydroxide or an ammonium salt by replacement of all four hydrogen atoms of the NH4+ ion by organic groups. (Gene Ontology, GO_0015697)
Link: http://amigo.geneontology.org/amigo/term/GO:0015697
